# abnormal pancreas size

Organism: Homo sapiens
Source: Harmonizome dataset HPO Gene-Disease Associations
Set type: phenotype
Association: gene-phenotype associations by mapping disease genes to disease phenotypes
Measurement: association by data aggregation

A deviation from the normal size of the pancreas. (Human Phenotype Ontology, HP_0012094)

Genes (11):
NSD1, CDKN1C, GATA6, STRA6, KCNQ1OT1, PDX1, LHX1, HNF1B, RARB, H19, EIF2AK3

Link: http://compbio.charite.de/hpoweb/showterm?id=HP:0012094
